Organism: Homo sapiens
Source: Harmonizome dataset TISSUES Text-mining Tissue Protein Expression Evidence Scores
Set type: tissue
Association: protein-tissue associations from automated text-mining of biomedical literature
Measurement: association by text-mining

Genes (1888):
FOS, POMC, CRH, GNRH1, NPY, LEP, HCRT, NPS, AANAT, AVP, TRH, AGRP, TH, SST, GHRH, LEPR, GHRL, GAL, PER2, PRL, INS, ASMT, CCK, PDYN, TAC1,
MC4R, NTS, CARTPT, OXT, ESR1, GAD2, VIM, VIP, CRHR1, ADCYAP1, NR3C1, CHAT, CORT, HTR1A, CLOCK, DBH, PENK, CRY1, SLC6A4, TPH1, LHB, ACHE, OPRM1, CALB1, GHSR,
CGA, KISS1R, OPN4, SLC17A6, BDNF, IL1B, OXTR, KISS1, GRP, PVALB, PRLH, PER1, MEA1, GCG, PYY, PNMT, ESR2, CRY2, MAOA, MC3R, HCRTR1, CNR1, CREB1, HDC, UCN,
CHRNA4, AR, SIM1, DDC, MARCHF7, NR3C2, PNOC, CALCA, GABBR1, CRHR2, GALP, STAT3, PORCN, GAD1, CALB2, NPPA, SAG, NGF, MAOB, IGF1, NPW, SOCS3, NUCB2, NPBWR1, SMUG1,
PTH2, SYP, FOSB, BCS1L, SLC17A7, PRNP, GNRHR, NPFF, MCHR1, NR5A1, GNRH2, CA4, RLN3, DRD2, GRM1, REN, UCN3, NPY5R, GFAP, VGF, NMU, CREM, PGR, OPRL1, RBFOX3,
DIO2, UCP1, CCKAR, COMT, CPE, GRIN2B, GAST, IL6, CALM1, SPG7, CALM2, CALM3, SHH, PPY, SLC6A2, ACE, PTH2R, MGAM, DNAH8, ADCY2, CRX, PTH, PMCH, MGP, NMUR2,
PER3, RXFP3, NKX2-1, GRIA1, DECR1, BCHE, GPR50, TECTA, NPAS2, JUN, ALB, PAX6, OTX2, HRH1, INSR, TNF, ABAT, OTP, TRIM37, GRIA4, GALR2, RNASEH2A, QRFP, AGT, SCG2,
BHLHE41, SOD2, SLC18A2, RHO, GRM2, GCK, CCKBR, GRIN2A, HTR2C, HNMT, GH1, MNX1, OXR1, PAGE5, PRLR, GRM5, PROK2, GBX2, SERPINA6, NOL3, ENO2, NPFFR1, CNTF, IAPP, FGF8,
KNG1, MTNR1A, CA13, FTO, AGAP2, RORB, UCN2, QRFPR, TACR3, PCSK1N, GLB1, GLS2, TSHB, GRIN2C, HSD11B2, AMT, CSN1S1, EHMT1, TACR1, HCRTR2, NPR1, MAP2, GUCY2C, MC2R, PTGDS,
FASN, GFI1, GRIN2D, GHRHR, NMB, LHX9, JAK2, CYP19A1, SIX3, SPA17, CASP3, SLC18A3, GPX5, GALR1, NPTX2, LAP3, MAPT, GPX4, NPY2R, NAT1, APLNR, AVPR1B, GPX1, FOXB1, ADM,
FAAH, GLP1R, ARNT2, PRSS50, SDF4, IL1A, RANBP3, AGTR1, HSPA4, SCG5, EGR1, VIPR2, APP, NHLH2, UCP2, AVPR1A, PAM, AQP4, HRH3, PRLHR, NPSR1, GALR3, MTNR1B, LHX5, HTR3A,
CFD, PREP, TFF2, SLC1A2, PTGS2, CAT, PTPN1, SYN1, MT1M, NPB, HK1, CRHBP, SULT2A1, RICTOR, EMX2, GRM4, TXNL4B, DBT, RBP3, SIRT1, HCN2, CNOT2, TSPO, SP6, FOXP2,
EFNA2, SLC2A2, GRIK1, SLC17A8, NR0B1, PSENEN, IRS2, ABCC8, CSNK1E, IRF6, SLC16A2, PCSK1, ATXN3, AKT1, HCN1, EIF2AK3, MTOR, PDC, SSTR2, SSTR1, NMS, SH2B1, ACTB, ADA, STAR,
SLC6A1, DCX, ADORA1, GYPE, GPER1, IRF2BPL, CHGA, NAT2, MBP, NKX2-2, FOXG1, ACTG1, SHBG, MC5R, GHR, NTF3, GLUL, PTK7, NPPC, OTX1, CPT1C, LHX1, DNTT, SLC32A1, DBI,
MECP2, ADRA2A, NES, FOXO1, HCN3, RETN, TPH2, CHRNA5, HSD3B1, POU3F2, NF1, BSX, FEZF2, BMAL1, ADM2, ISL1, GAP43, MCHR2, ADIPOR1, GJD2, BMAL2, GPHN, EFHD1, DMBX1, PITX2,
NR1D1, NOS1, NGFR, PGPEP1, EPHA7, CA14, ATIC, NPVF, GSR, GDNF, NTN1, TRPC7, SIM2, SSTR3, BHLHA15, EFNA5, FKBP5, DLX1, RORA, GUCY2D, CASR, DTNA, LHX2, TRHDE, WNT8B,
IL1R1, EPHA5, TRPV1, MLYCD, SSTR5, DRD4, KCTD15, SLC1A3, OPRK1, EN2, IRS1, NPBWR2, EN1, HELT, NCAM1, GCH1, GSX1, FOSL2, NTF4, IL1RN, ALPL, THOP1, FDX1, NCOA1, NTSR1,
EIF4G2, PCNA, ALPP, HRH2, PROKR2, CHGB, KCNK9, OPN5, ALPG, PAQR8, TRPV4, HAP1, DIO3, KCNJ11, RGS4, GDF5, NEGR1, PNMA2, FBXL3, BAX, NDUFB11, NOS3, AIF1, APOE, RB1,
CACNA1G, FGF2, DRD1, TMEM245, HEXA, EGR3, SERPINA2, CP, ROBO2, ADCYAP1R1, RELN, RAX, MBOAT4, KLK15, CA1, FGF1, PTGES, ADIPOR2, TIMELESS, IRX3, SLITRK6, NELL2, CAMK2G, MME, SSTR4,
MAP4, HCN4, FGFR1, COX5A, SOX14, TAP1, DLX5, ACRBP, OR13H1, PPARG, PPP1R9B, IL2, G6PD, ASCL1, CAMKK2, GRM7, PGC, PCP4, PAX2, HSD11B1, LHX3, RXFP1, NGB, GAPDH, NENF,
DBP, GNRHR2, RGS7, GRM8, SOX3, ACP3, GLS, SUCLG2, THRB, RESP18, CACNA1H, HTT, LHX6, HMOX2, SLC10A2, BRS3, HTR5A, ADORA2A, ATP6V0C, TAC3, EDN3, SLC16A7, DHX9, LSAMP, GCKR,
EDN1, ADRA1D, BTNL2, IRX6, NEUROG1, GPR101, TBR1, TYR, CSPG5, SLC19A3, SIX6, SCTR, ENPEP, CYP11B2, DAD1, EDA, UBL5, FEV, FAT1, ODC1, ASIP, SLC6A7, EMX1, TMEM18, TCEA1,
GNA15, PRKAR2B, GNA11, CACNA1I, ROBO1, HESX1, UCP3, IMPG2, PCSK2, ACE2, EXT1, CAMK2A, OGDH, NLE1, THRA, NPFFR2, PSEN1, PAQR7, FTL, TG, SCGB2A1, FOSL1, DDO, OLIG2, SGIP1,
CBS, ADRA2B, ARX, AMY1C, NDN, AMY1B, INA, AFP, AMY1A, TDO2, HTN3, RAB3D, CALCRL, PTHLH, SNED1, MRAP2, NR4A2, GABRD, NTSR2, PTDSS2, IRS4, PTGS1, AHR, ADRB1, ACKR5,
VAX1, POU3F4, CALY, EPHA4, POU3F3, FABP3, NEUROD1, MTR, ANPEP, IARS1, MAPK14, PRKG2, CTSD, CYLD, CD68, DNPEP, MTCH2, TRHR, SNAP23, CISH, GSTA2, HTR1F, GPR173, FTH1, FOXP1,
TGFB1, SYT1, SLC6A3, IGFBP3, NPY4R, EPHB3, CD4, NAA10, UTS2B, CNTN2, UFL1, BHLHE40, CYP2B6, CBLN1, CPA6, GJA1, PPP1R1B, GRM3, RGS20, TXNRD2, RNPEP, TNC, CPT1A, MB, TP53,
GPR151, OLIG3, CD79A, CDH4, FST, FSHB, BARHL1, GSTA1, KCNC2, GPR153, ADCY8, GRIA2, CXXC5, GRK1, RALGAPA1, ATRN, CBLIF, C9orf40, CARNMT1, CIC, MAP1B, P2RX2, LTB4R, GPR39, IFNA1,
HSP90AA1, ADRA2C, PISD, PAX7, GPR61, GRN, RCVRN, UTS2, PPARA, NAMPT, NPC1, XPNPEP1, CALCR, SCN1A, NPPB, CPLX1, GSTA3, NRL, PROP1, MYRF, SULT4A1, ZIC2, PEG10, GSTA4, GRIN1,
CALCB, CDH8, SCN8A, LPP, BCO1, GPR63, SLC1A1, PLA2G1B, NELFE, FRY, SPTA1, LGI1, CHRNA3, RXFP4, NUDT3, EGR4, TCF7L2, STMN2, NNAT, HTR2A, ADRA1B, TF, ANOS1, CHRFAM7A, ADAM2,
SRC, SREBF1, VIPR1, TSKU, CPB1, IGLON5, GPR26, FABP7, HMOX1, PPP1R12A, TACR2, PDE3B, WNT1, SPOCK2, PHOX2B, NOTCH1, IRX1, QPCT, GNAS, PKLR, TTR, FGF10, SEMA3F, PTGER4, SCP2,
TMEM144, FMR1, GRIK4, CA12, LALBA, CLN3, NRG1, DES, PDE10A, RFX4, CA3, TCHH, TRPV2, LETMD1, PON1, TUBA1A, NPAT, ERBB4, PDE4A, CARD17P, GLG1, SLC1A6, DBX1, MAPK3, SCGN,
EHHADH, PKM, NRCAM, ADRB2, LRRK2, FUS, C9orf72, NTRK2, LMO4, HDLBP, NOTCH3, AVPR2, FURIN, TLR4, BACE1, SPOCK1, TFF3, SOX2, TRAIP, CNGB3, PRCP, HMX1, THAP1, TARDBP, ST8SIA2,
GPR88, ITGA2, FEZF1, PTPRZ1, RAMP2, H3-3B, H3-3A, RLN1, IL10, POU4F1, CTBP2, ZNF326, PPT1, TXNL1, GRIA3, IGF1R, EYA3, LPL, CA2, MAPK8, DRD3, KARS1, CLDN5, PTDSS1, DNM2,
MC1R, S100B, RAB3A, NKX1-1, XRCC6, LRRN1, ATP4A, DLG3, TADA3, SDC3, SLC25A14, CNTFR, CDC5L, LRP5, SLC6A15, ELAVL3, RCN1, KCNMA1, SLCO1C1, GNS, UTS2R, IL1RAP, NPEPPS, C1QTNF4, CSTB,
KCNK4, PCDH11X, SLC17A5, NAPEPLD, TLNRD1, UNC5A, CYP46A1, CSNK1D, NT5E, DPP4, INTU, MRPL48, KCNC1, RPS19, PIGN, ABHD17A, ABHD17AP1, PCDHA7, CS, OCLN, ADRB3, SEMA3A, KCTD3, PGRMC1, HPX,
CHRM2, TCF7, IL18, LIPE, LPA, HOMER1, NOTCH4, FAM53A, ZNF227, AQP9, NCAN, MIF, MDH2, EZR, SGCE, CDKL2, ZNF644, LNPEP, PDE1A, PLCB4, NADK, PCMTD1, OPRD1, NOC2L, TSHR,
MDH1, CLN6, SGPL1, DUSP6, HAND2, SCN3A, CSH1, GJB1, LEFTY2, SCG3, TAL2, KCNQ3, ARC, SLITRK2, CYP1A1, GRIK5, L1CAM, EPHA3, DBNDD2, BMP8B, NR6A1, APOA4, EGFR, AHI1, INSL3,
TEF, USP2, FN1, CREBBP, STAT5B, KCNN3, BRDT, RHOD, POLR3A, DTNBP1, GNAT2, SPCS2, CTNS, CHRNB4, CUX1, CAMP, CSH2, NEFL, ANXA1, H3-7, POLG, SURF1, RTN4, SRY, PAF1,
CADPS, SCIN, PANX1, PGRMC2, CCL2, PCDH17, PPEF1, GPHA2, APBB1, MKRN3, F2, ADAMTS2, STK11, ATP12A, FOXD2, DHTKD1, CLIP1, NCF4, GOT2, DUSP1, MANF, DECR2, DISC1, ATF1, PFKM,
SLITRK5, NR4A1, P2RX4, SGK1, HSD17B1P1, INSL5, CSN3, NXPH1, UAP1, MTERF4, IAH1, RAMP3, PCDH11Y, SPG11, HADH, FUT4, AKR7A2, MFGE8, APEH, MLN, AP1M2, GPR79P, CHRM1, ASIC1, NPAS4,
PDE2A, PAH, KIF3A, LGALS4, NRP2, BSN, STS, CTSC, CLMN, CLN5, IL1R2, NOCT, SNAP25, SLC7A11, FXYD1, GABRA2, SMTN, PYGL, TJP1, IL6R, LRP2, RGS2, PELP1, ADCY1, AP2M1,
A1CF, STX8, LUZP6, PTPA, ZFHX3, CAMK2B, TNR, PYGM, GFER, KCNJ12, CRTC2, LDHA, FRS3, SYT4, IFI30, WNT7B, SCX, HSPA8, SPOCK3, GLI3, SORCS2, DNMT1, GPR62, LIPI, NR1D2,
GCGR, TAMALIN, GNAQ, BBS2, RCN3, MUC6, TUB, CRP, PTEN, NPTXR, RPGRIP1L, TRIB2, TMSB4X, EPHB1, GLP2R, CYP2D6, KCNJ16, METTL16, POU1F1, SYT17, CABP1, ESS2, PNPLA6, PNLIP, PNKD,
LIFR, WDR6, BMP4, G6PC1, NLGN3, DLD, METTL13, FRZB, NRSN2, LYPD2, SAMD7, PYGB, BARHL2, AUTS2, PITX3, DTNB, BCAT2, SYNE2, AGPAT1, FSHR, NEFH, CPLX2, ARHGEF12, SVOPL, KCTD12,
ULK2, FGFR4, PPM1F, VEZT, GDF1, ZC3H12D, LRATD2, NOVA1, YME1L1, GPR139, EIF2S3, SEMA3D, GDF10, KLHL27, GCN1, P2RX6, NTNG2, CRTC3, DEXI, ZIC4, CTSL, FBRS, PLLP, PXDN, PLEKHB1,
TFRC, AGA, KCNIP4, FGF22, RLN2, NFKBIZ, NCBP1, NMBR, FXYD6, LSM3, CNGA1, MED12, SULF1, SV2B, KCNJ9, SLC9A4, TAC4, MARCKS, EHF, SCAMP4, LBR, MIDN, STT3A, SORBS2, SNORA25,
ANAPC16, B4GALNT2, PSAP, CHST2, AKR7A3, PIRT, CHIA, PPP2R2C, NDUFA8, PPP3R1, FBXO44, KCNJ15, FZD10, LYZ, PAK3, CTSE, SYN2, NCDN, GPR27, SYT13, SLC12A7, KCNA6, SLC10A4, SV2A, RUNX3,
ZMYND19, SCGB2A2, RGS16, CHRNB2, DCANP1, GDI2, MSI1, LSM7, MAGEC1, PHLPP1, AURKC, SYN3, RAB26, HNRNPR, EPHA8, CDH6, FGFR2, TTC8, HSPB8, SLC12A6, WIF1, ATP4B, ECRG4, KCNH7, TCHHL1,
LSM5, PEBP1, RRH, RRAD, PGLYRP3, PDCL, RAB2A, GSDMB, MYBPC1, MUC5B, MPV17, DGKG, RS1, MPP4, CRTC1, PSME2, ID2, VCX, DACH2, SDHD, VCX2, ANKRD49, GLA, VCX3B, PRDX3,
NT5C2, HTR1B, GABPA, ACTN4, WNT2B, VCX3A, ZFP2, ASPM, SYT10, UBR4, RAB8B, GNAT1, MARCKSL1, FGF21, SIK1, UNC5B, LXN, UNC119, RGR, DGKB, ARF6, SOD3, ATE1, ISL2, TNPO2,
FH, RHOA, ERO1A, GSDMA, PGA3, PGA4, KIAA0319, NR1I2, AKAP8, VDR, PCSK7, FBXL20, MN1, ZNF503, IFIT3, SVOP, AQP12A, GTPBP1, AIPL1, GLYATL1, RAB28, SLC17A1, SCN7A, RGS7BP, MRPL49,
GSK3B, CAND1, PPP1R14C, RXFP2, PALMD, CDC73, CIRBP, TSPOAP1, HCLS1, COPS3, SYCN, CSNK2A2, GUCA1B, MEN1, PTCH1, DYNLRB1, IGHA1, TXNDC9, ADAP1, STXBP1, ABCE1, AACS, STK33, MNT, NMNAT2,
HAND1, POU4F3, GAGE12F, FBXW10, COL18A1, MT-ATP8, ARNT, GFRA1, EIF3K, SLC17A9, SP3, NAA15, FGD1, RAB8A, PTN, MSH4, LACTB, BCAN, PAAF1, SHPK, TINF2, RASGEF1A, ALDH1B1, RPL24, PGD,
PAG1, HNRNPM, WT1, ADPRH, UBC, GABPB1, RASGEF1B, RD3, RPS27L, CDSN, NSL1, MATN3, RPS27A, GNPTAB, PCP2, CEP290, CDIPT, FXN, HBE1, PTPRU, BHMT2, ZNF347, UBR1, UNC5D, UBB,
NRGN, LCMT2, ACAT1, VCP, CPSF4, GGN, ADGRA1, TBCE, XPR1, TAS1R2, EBI3, RLBP1, SERBP1, AMY2A, RNF34, PPP5C, PLOD2, SEMA6A, AFM, LMO3, RTN4R, ACSM3, PIR, ZMYND10, SAP30BP,
CPLX3, LMOD2, LILRA6, PLA2R1, MACF1, PPP6C, BCAT1, MAP1A, ZNF24, GPR3, DGKA, EMG1, PPP3CC, RUVBL1, SYT5, PPP2CB, CAPS, CNGA3, ILF3, CCT4, EFNA3, NOX3, MIR192, PPP1CB, IRGM,
ADH7, EEF1A2, LMO1, HAVCR1, PTPRO, NETO1, ELAVL2, IQGAP2, SYNCRIP, LSP1, CRB1, PPP3CB, DAGLB, IRX2-DT, ACOT13, VAMP1, GRM6, TGFA, KCNA1, GNB5, PPP1CC, RHAG, RUNDC3A, KIF5C, RFC1,
PTBP1, BMP8A, PPP3CA, BHLHE22, SRR, SORCS3, SYNPR, PNN, MFSD2A, ABCC11, PRPH2, MAL2, DSCAM, SHF, UBTF, RAB3C, SYNGR3, ACAN, CNTN6, MUC2, EDN2, MRPL58, REG4, SIRT5, RIC8A,
DYNLL1, CNR2, ATOH7, WEE1, PAIP2, MYOG, MEGF6, GTF2B, PPP4C, PKD2, SIRT7, IYD, CACNA1A, ARPP21, TAF8, PPP1CA, ETFA, GABARAPL1, SYNGR1, PGM3, SIRT4, ARFRP1, MBNL1, MBNL2, APC2,
CXCL3, ALG1, MLNR, FGF5, CREB3L1, NUB1, PPP2CA, PIP, ALG10, BRD4, PLEKHA7, LMNB1, ARR3, WTIP, ELL, PIDD1, LDHAL6B, TFCP2, NCALD, C1QTNF5, WASF3, RRAGB, BOC, HPCAL1, LDHB,
GPR85, NAT10, NEB, CDH11, VPS13D, ACCS, SAMD11, PDE8A, GADD45G, GCA, RAD54B, RPIA, TLK2, VPS72, NUMB, CPB2, TRPC4, CEACAM6, PLXNA4, ATP6AP1, DDX20, RCAN2, SPATA13, ERCC4, QPRT,
HAAO, CSN2, ZBTB25, XRCC1, ERCC2, VRK2, LAMTOR5, OGG1, ST18, TMEM67, ATF4, FAT2, DRD5, COX8A, TBP, CLEC3B, ANTXR2, PITPNB, NRTN, ASS1, EIF2S1, SON, RPS27, GPC3, FCRL3,
NEUROD2, SLCO1B1, WIPF3, HLA-DPA1, FOXS1, PITPNA, MMP11, CYBA, DCLK3, PALM, AZIN1, OPA1, ARHGEF11, ATP5PF, CYTH1, IFNL3, PLCH2, BMI1, STK39, FLVCR2, NPY1R, IMPACT, GALNT12, DCLK1, HSPA9,
PIK3R3, WWC2, TXN2, CAPRIN2, GSTP1, THEM5, SERPINA3, PSMB1, NHS, CASK, TPP1, ZNF423, XPC, MMP10, REM2, NRDC, SLC6A17, POLR3B, GPR6, CDAN1, CRMP1, MFRP, SPON1, DPP6, KCNJ14,
SPAG1, NAGS, CAB39L, TMUB1, OR3A1, TAS1R1, SLC20A2, CHKB, ATP2B3, CDH7, KCNG1, GABRB3, NLRP5, PTGER1, PROCR, CA5B, GABRA4, SCNN1B, MUC3A, LEFTY1, VAMP2, KCNB2, GSTT2, SULT1C4, FABP1,
PCBP1, TNPO1, AGL, HFE, GSTT2B, PLXNC1, IFNGR1, TFF1, CD59, GPR19, DLL1, KIFBP, MIR9-1HG, CTNND2, BCAM, SYNPO, PDXK, CDH19, DNAJC19, TGFBR1, ADNP2, CDX2, CACNG3, RELA, IFIH1,
CNN3, ZACN, PCBP2, NAGLU, ADARB1, CYP2C9, CCL21, PAPSS2, SCRT1, ID1, HNRNPL, WFS1, TNPO3, GREB1, SLC30A3, CCL4L2, SLC25A20, COL11A1, SLC30A5, F2RL1, GPR82, RACK1, UNC5C, CCL4L1, HOXC4,
SPIN3, MIR22, SPTSSB, LGI2, LCN2, RYK, NLN, MICAL3, ACP4, GALNT9, RAB25, SLC25A12, CHORDC1, MAEA, SMS, UGCG, PCDH9, SOD1, TMPRSS11D, MUC13, KCNQ2, CTHRC1, ATP6AP2, CFI, MYOC,
FGFR3, CACNG4, GNAZ, ATXN7, HTR7, SNRNP40, SLCO6A1, ALOX15, PDE7A, CLNK, CLDN18, ATF2, ACD, POSTN, STAT4, RAB10, MAL, PLP1, GLUD2, DST, CDO1, NEXN, VAPA, GCSAM, CHRNA1,
SYNC, WNK3, KCNJ5, OLIG1, MAP2K3, UNC13A, PSMC6, MCM5, STK17B, FMN2, SMPD1, TSGA10, HTRA1, RANBP2, FZD3, PTGFR, OAT, RAB27A, MMUT, ID3, SIRPA, PIK3C2A, LEMD3, CCL4, CNGB1,
DROSHA, DLGAP3, ST8SIA6, TECR, SETD3, GPHB5, MSH2, TARBP2, RAB3B, KNL1, RXRG, NPC2, MGLL, ACACB, SERPINA7, KCNC4, MEF2A, LIPA, CTXN2, HDAC1, SEMA7A, HTR6, SUB1, MRTFB, OLFM4,
UBE2L3, CYGB, C12orf57, ADARB2, GNGT1, SPX, EPN3, NAA50, PDGFC, MAPK13, RPS6KA5, NR2F6, SLC25A24, TRDN, AMPH, FXR1, CUL5, RGMA, DAAM2, GDI1, RGS14, PCLAF, EFNB3, MT4, PPAT,
DEAF1, DDN, SHB, COX6B1, HNRNPCL1, GRID2IP, ATP2B2, ARRB1, P2RX1, FAN1, FFAR1, DLST, BTG2, POU4F2, RAMP1, RGMB, SIRT6, ARG1, ADCY9, SLC25A11, GAGE12I, LGI4, ATAD3A, DNASE1L3, BLOC1S6,
GNPNAT1, DAGLA, SPDEF, CDON, SNTA1, ELSPBP1, NMUR1, DZIP1, PCDH1, CTBP1, SLC30A4, RBM4, AP1AR, LRP8, NHLRC1, ADCY3, FGF20, RAI1, SH3GL2, GRAP2, STRN, SNCB, HLF, HLA-DQA2, PDZRN4,
SELPLG, PROS1, GLUD1, RGS6, POLK, SRRM1, SMARCB1, BAIAP3, MED23, CDC16, DYNLT1, HLA-DQA1, ID4, CDH9, GABRG2, CLK4, FXR2, MTMR9, HKDC1, DHRS9, UBA52, LGI3, OPN3, FFAR4, OPTN,
FUT2, ELMO2, SLK, YWHAG, ACOT7, PGLS, PCDH20, PTPN3, MED1, CDH17, HSPA5, SNHG29, LDLR

Gene set: diencephalon
The posterior subdivision of the forebrain. (BRENDA Tissue and Enzyme Source Ontology, BTO_0000342)
